Organism: Homo sapiens
Source: ChEA3 tissue library, skin
Content: genes co-expressed with the factor in samples of this tissue

Co-expressed genes (300):
SRSF2, MKRN1, RAP2A, CD1E, ADSS2, LDLRAD3, CHPT1, SLC19A2, EGLN1, PREPL, CD1A, CLCN3, GCH1, MYB, ANKRD46, NAP1L2, YTHDF2, CTDSPL2, FEM1B, OTUD1, ZBTB18, PPP1R2, YTHDF1, GPR137B, XK,
CLDN8, H3-3A, RTN1, TRIT1, PCMTD1, PPM1B, RALA, PTPRO, CPEB2, C11orf71, GLCCI1, SIAH1, MARCHF1, ZFAND6, SCCPDH, AFTPH, NPTN, CD9, POLR2M, NAB1, CCL15-CCL14, ARHGAP12, HIPK1, MREG, CSF2RB,
NPY1R, SLC22A3, TAF1, RAB14, ZNF24, KIF21A, AXIN2, KDM2B, MAT2B, TMEM64, PSMD5, RP11-569G9.7, YTHDC1, PLEKHF2, GJA1, MBTD1, P2RY14, PPP4R3A, LSM14A, TUSC1, VBP1, BTC, CXCR4, SH3BP2, TSPAN13,
PHF10, ID4, RAB6A, SS18L1, SHTN1, PANK1, PEX11B, SRRM1, CNOT6, CHRFAM7A, RP11-493E3.1, RPS20, HNRNPA0, GPAT3, CH507-9B2.9, BRWD3, MMD, RNF149, YTHDC2, PTMA, ZNF550, BCL11B, GIPC2, SLC22A5, ZNF273,
TNFRSF13C, GCA, NDUFA5, CNTNAP3B, SMIM13, PROS1, MAP3K1, P2RY1, REEP1, HAL, TFAP2C, IRF8, PTGDR, PPP6C, SERPINB13, OARD1, ARGLU1, NHLRC3, RALYL, COIL, UVSSA, STK24, CA13, CCDC152, SORD,
RBM12B, MTND5P26, ITM2A, HEY2, PYURF, MIER3, TANC1, ZBTB33, RETREG1, CARD8, PI4K2B, SLC2A13, CLCN4, ZRANB2, FAM153A, SLC30A9, RP11-35D5.4, RUNDC3B, CCNT1, CDC37L1, RPL23, AC005251.3, LRIG2, MAGT1, EMBP1,
UBE4B, UBP1, HP1BP3, PRKAR1A, LY75, CUL4A, KCTD3, PDCD4, GALNT1, OBI1, NMU, TRA2A, CLIP4, ANO1, HESX1, CREBZF, PHYHIPL, ENDOU, MTATP6P26, CLEC2A, RPL24, GATM, RPL41P2, SLC49A4, MRFAP1L1,
AADACL2, LRRC1, CLPX, KHDC4, ZNF418, CELF2, TAF4B, PROM2, AC002310.17, NHLH2, GABARAPL2, ZBTB6, CMPK1, PUS7, HNRNPR, ATP6V1A, ZC2HC1A, MAF, MDFIC, MAP4K5, RMND5A, TMPRSS11GP, EPS15, TTC32, RWDD4,
ARHGEF35, RERGL, ZFP14, IL33, NEBL, TMEM106B, TAPT1, ITPRID2, MFSD1, RABGAP1L, GRIP1, RAB3D, RPL38, RPRD1B, RPL36A, CTNNBIP1, OTUD7A, CCL14, SGPP1, ZC3H11A, MIR1199, FBXW7, MYLK4, TMEM168, RPL27,
ZNF711, CIR1P3, SMARCAD1, USP6, RAB1A, FAM76B, ZNF224, TMEM255A, PCDHB4, YPEL2, MEAF6, RCOR3, VANGL2, CLINT1, TMEM65, DYNC1LI2, TMEM45A, SLAIN1, RIOX2, PRKCB, KLRF2, ZNF772, MTMR1, FAM153B, DNAJB6,
USP32P1, SMNDC1, PRKAA1, FBXO3, MTMR11, SLC71A2, ALG13, FAM135A, ETV3, SPRY1, ZBTB43, RPIA, MTHFD2L, REST, RAB11A, RP11-203I16.7, ZNRF2, FOXQ1, KMT2E, C5orf15, SLC18B1, TET3, ZDHHC23, TMX1, N4BP2L1,
CDC42SE2, KIF13A, RABL2A, KLRA1P, BMP7, MAFB, ATF7IP, SRSF1, ZNF548, EMP1, HNRNPK, MOB1B, ATAD2B, RPL22, HEATR5B, ZDHHC17, SRGAP2C, GLTP, TNFRSF19, CPOX, SPIN4, HECA, GLE1, H3-3B, CPSF6

Transcription factor: RFX5 (regulatory factor X5)
